Immunodeficiency with hyper IgM type 5
Homo sapiens, Enrichr library Rare Diseases AutoRIF Gene Lists

Set type: genes associated with a disease
Resource: https://amp.pharm.mssm.edu/geneshot/

Genes (40):
- CD27 (CD27 molecule)
- FASLG (Fas ligand)
- NGF (nerve growth factor)
- ERG (ETS transcription factor ERG)
- PSMG2 (proteasome assembly chaperone 2)
- CD5 (CD5 molecule)
- HLA-A (major histocompatibility complex, class I, A)
- TNFSF4 (TNF superfamily member 4)
- IKBKG (inhibitor of nuclear factor kappa B kinase regulatory subunit gamma)
- CD40LG (CD40 ligand)
- BTK (Bruton tyrosine kinase)
- TNFRSF13B (TNF receptor superfamily member 13B)
- APOBEC3G (apolipoprotein B mRNA editing enzyme catalytic subunit 3G)
- TNFSF8 (TNF superfamily member 8)
- TNFRSF9 (TNF receptor superfamily member 9)
- DOCK8 (dedicator of cytokinesis 8)
- CD70 (CD70 molecule)
- ADM (adrenomedullin)
- BCR (BCR activator of RhoGEF and GTPase)
- HLA-B (major histocompatibility complex, class I, B)
- CD86 (CD86 molecule)
- UNG (uracil DNA glycosylase)
- FAS (Fas cell surface death receptor)
- SH2D1A (SH2 domain containing 1A)
- IKBKB (inhibitor of nuclear factor kappa B kinase subunit beta)
- KIT (KIT proto-oncogene, receptor tyrosine kinase)
- CD69 (CD69 molecule)
- CD4 (CD4 molecule)
- CD19 (CD19 molecule)
- TNFRSF4 (TNF receptor superfamily member 4)
- AICDA (activation induced cytidine deaminase)
- HLA-DRB1 (major histocompatibility complex, class II, DR beta 1)
- ICOS (inducible T cell costimulator)
- STAT3 (signal transducer and activator of transcription 3)
- LTBR (lymphotoxin beta receptor)
- CD80 (CD80 molecule)
- TNF (tumor necrosis factor)
- RPE (ribulose-5-phosphate-3-epimerase)
- ARC (activity regulated cytoskeleton associated protein)
- CD40 (CD40 molecule)
